GO term: regulation of membrane lipid distribution
Species: Candida albicans SC5314
Database: Gene Ontology annotations
Description: Any process that modulates the proportions or spatial arrangement of lipids in a cellular membrane.
Identifier: GO:0097035
Parent terms: is a membrane organization; is a regulation of biological quality
Child terms with annotated genes: lipid translocation (16); regulation of phospholipid translocation (1); regulation of plasma membrane sterol distribution (1)
Aspect: biological process
Evidence codes: IBA biological aspect of ancestor

Genes annotated directly (1):
- CAALFM_C401140CA (uncharacterized protein): involved in, IBA

Further genes annotated to more specific terms (18):
- PRM1 (pheromone-regulated protein)
- FPK1
- CDR2 (Cdr2p)
- CDR3 (Cdr3p)
- DNF2
- CAALFM_C504420WA (uncharacterized protein)
- IST2 (Ist2p)
- CDR1 (ATP-binding cassette multidrug transporter)
- DRS2
- RTA2 (phospholipid-translocating ATPase)
- DNF3
- CDC50 (aminophospholipid translocase regulatory protein)
- RTA3 (Rta3p)
- CAALFM_CR04280CA (glycolipid translocation protein)
- DNF1
- NEO1
- LEM3 (Lem3p)
- CAALFM_C104340CA (uncharacterized protein)
